RAB3D (Homo sapiens): relations recorded in MSigDB transcription factor motif sets

RAB3D has its expression controlled by BACH1; BACH2; HNF4A; JUN; NFE2; PAX4; SP1.